Leucomphalos mildbraedii: curated Gene Ontology annotations
Source: UniProt-GOA
Evidence codes: IDA direct assay

carbohydrate binding (molecular function, GO:0030246)
- P42088 (Lectin): enables, IDA PMID:2925660
